Disease: frontotemporal dementia and/or amyotrophic lateral sclerosis 4
Species: Homo sapiens
Database: Rat Genome Database disease ontology annotations
Description: An amyotrophic lateral sclerosis that has material basis in mutation in the TBK1 gene on chromosome 12q14.
Identifier: DOID:0110069
Synonyms: FTDALS4
Parent terms: is a genetic disease; is a Frontotemporal Dementia and/or Amyotrophic Lateral Sclerosis
Evidence codes: IAGP association of genotype and phenotype

Genes annotated directly (2):
- KIF5A (kinesin family member 5A): IAGP from ClinVar PMID:25741868
- TBK1 (TANK binding kinase 1): IAGP from ClinVar; IAGP from OMIM; IAGP from ClinVar PMID:16199547; 13 more
